# mmu-miR-5124b

Organism: Mus musculus
Source: DIANA-TarBase v9

Targets supported by HITS-CLIP (7):
Armcx4, Glyr1, Nup50, Pcnt, Slc25a25, Slc35f6, Tfrc
